GO term: glycerol dehydrogenase (NADP+) activity
Species: Mus musculus
Database: Gene Ontology annotations
Description: Catalysis of the reaction: glycerol + NADP+ = D-glyceraldehyde + NADPH.
Identifier: GO:0047956
Parent terms: is a oxidoreductase activity, acting on the CH-OH group of donors, NAD or NADP as acceptor
Aspect: molecular function
Evidence codes: EXP inferred from experiment; IEA electronic annotation; ISO sequence orthology; ISS sequence or structural similarity

Genes annotated directly (2):
- Akr1a1 (aldo-keto reductase family 1, member A1): enables, EXP PMID:22820017; ISO; IEA
- Akr1b1 (aldo-keto reductase family 1 member B): enables, ISS; IEA; ISO
